NCI-H2722
Homo sapiens, Harmonizome dataset Klijn et al., Nat. Biotechnol., 2015 Cell Line Gene CNV Profiles

cell line derived from lung (Klijn et al., Nat. Biotechnol., 2015)

Set type: cell line
Association: gene-cell line associations by copy number variation of gene across cell lines
Measurement: copy number variation by microarray

High copy number (146):
- MIR548X (microRNA 548x)
- ABCA3 (ATP binding cassette subfamily A member 3)
- RNPS1 (RNA binding protein with serine rich domain 1)
- NUBP2 (NUBP iron-sulfur cluster assembly factor 2, cytosolic)
- MRPS34 (mitochondrial ribosomal protein S34)
- EME2 (essential meiotic structure-specific endonuclease subunit 2)
- NME3 (NME/NM23 nucleoside diphosphate kinase 3)
- SPSB3 (splA/ryanodine receptor domain and SOCS box containing 3)
- MIR3677 (microRNA 3677)
- MIR940 (microRNA 940)
- MIR4717 (microRNA 4717)
- ECI1 (enoyl-CoA delta isomerase 1)
- IGFALS (insulin like growth factor binding protein acid labile subunit)
- HAGH (hydroxyacylglutathione hydrolase)
- MIR3180-5 (microRNA 3180-5)
- MIR4516 (microRNA 4516)
- MIR1225 (microRNA 1225)
- PKD1 (polycystin 1, transient receptor potential channel interacting)
- TSC2 (TSC complex subunit 2)
- CASKIN1 (CASK interacting protein 1)
- MLST8 (MTOR associated protein MLST8)
- SNORD60 (small nucleolar RNA, C/D box 60)
- TRAF7 (TNF receptor associated factor 7)
- SNHG19 (small nucleolar RNA host gene 19)
- RAB26 (RAB26, member RAS oncogene family)
- PGP (phosphoglycolate phosphatase)
- BRICD5 (BRICHOS domain containing 5)
- E4F1 (E4F transcription factor 1)
- FAHD1 (FAH domain containing oxaloacetate decarboxylase 1)
- NTHL1 (nth like DNA glycosylase 1)
- NHERF2 (NHERF family PDZ scaffold protein 2)
- HS3ST6 (heparan sulfate-glucosamine 3-sulfotransferase 6)
- MEIOB (meiosis specific with OB-fold)
- DNASE1L2 (deoxyribonuclease 1 like 2)
- LINC00254 (long independently transcribed non-coding RNA 254)
- RNF151 (ring finger protein 151)
- NPW (neuropeptide W)
- RPS2 (ribosomal protein S2)
- SNORA10 (small nucleolar RNA, H/ACA box 10)
- NOXO1 (NADPH oxidase organizer 1)
- SYNGR3 (synaptogyrin 3)
- TBL3 (transducin beta like 3)
- SNORA78 (small nucleolar RNA, H/ACA box 78)
- MSRB1 (methionine sulfoxide reductase B1)
- SNORA64 (small nucleolar RNA, H/ACA box 64)
- ZNF598 (zinc finger protein 598, E3 ubiquitin ligase)
- RPL3L (ribosomal protein L3 like)
- NDUFB10 (NADH:ubiquinone oxidoreductase subunit B10)
- GFER (growth factor, augmenter of liver regeneration)
- SNHG9 (small nucleolar RNA host gene 9)
- EMB (embigin)
- ABCA17P (ATP binding cassette subfamily A member 17, pseudogene)
- MAPK8IP3 (mitogen-activated protein kinase 8 interacting protein 3)
- AMY1C (amylase alpha 1C)
- AMY1B (amylase alpha 1B)
- AMY1A (amylase alpha 1A)
- AMY2A (amylase alpha 2A)
- AMY2B (amylase alpha 2B)
- ACTG1P4 (actin gamma 1 pseudogene 4)
- NSFP1 (N-ethylmaleimide-sensitive factor pseudogene 1)
- LRRC37A (leucine rich repeat containing 37A)
- ARL17B (ARF like GTPase 17B)
- LOC100294336 (dead end protein homolog 1-like)
- TOP2B (DNA topoisomerase II beta)
- KANSL1-AS1 (KANSL1 antisense RNA 1)
- NGLY1 (N-glycanase 1)
- AZI2 (5-azacytidine induced 2)
- OXSM (3-oxoacyl-ACP synthase, mitochondrial)
- TP53 (tumor protein p53)
- CMC1 (C-X9-C motif containing 1)
- RPL29P2 (ribosomal protein L29 pseudogene 2)
- LINC00692 (long independently transcribed non-coding RNA 692)
- MIR4442 (microRNA 4442)
- EFNB3 (ephrin B3)
- DNAH2 (dynein axonemal heavy chain 2)
- VENTXP7 (VENT homeobox pseudogene 7)
- GORAB (golgin, RAB6 interacting)
- TMEM88 (transmembrane protein 88)
- KDM6B (lysine demethylase 6B)
- NAA38 (N-alpha-acetyltransferase 38, NatC auxiliary subunit)
- ZCWPW2 (zinc finger CW-type and PWWP domain containing 2)
- LOC284023
- WRAP53 (WD repeat containing antisense to TP53)
- SCARNA21 (small Cajal body-specific RNA 21)
- MYH2 (myosin heavy chain 2)
- CYB5D1 (cytochrome b5 domain containing 1)
- SLC4A7 (solute carrier family 4 member 7)
- CHD3 (chromodomain helicase DNA binding protein 3)
- KCNH8 (potassium voltage-gated channel subfamily H member 8)
- MYH1 (myosin heavy chain 1)
- THRB-AS1 (THRB antisense RNA 1)
- KCNAB3 (potassium voltage-gated channel subfamily A regulatory beta subunit 3)
- TRAPPC1 (trafficking protein particle complex subunit 1)
- MIR4791 (microRNA 4791)
- ATP1B2 (ATPase Na+/K+ transporting subunit beta 2)
- ZNF385D (zinc finger protein 385D)
- RBMS3 (RNA binding motif single stranded interacting protein 3)
- CMTM6 (CKLF like MARVEL transmembrane domain containing 6)
- POLR2A (RNA polymerase II subunit A)
- MPDU1 (mannose-P-dolichol utilization defect 1)
- MYH4 (myosin heavy chain 4)
- CD68 (CD68 molecule)
- FXR2 (FMR1 autosomal homolog 2)
- SOX15 (SRY-box transcription factor 15)
- TBC1D5 (TBC1 domain family member 5)
- SATB1 (SATB homeobox 1)
- MIR4792
- GLOD4 (glyoxalase domain containing 4)
- BAGE (B melanoma antigen)
- DBIL5P (diazepam binding inhibitor-like 5, pseudogene)
- SAT2 (spermidine/spermine N1-acetyltransferase family member 2)
- SHBG (sex hormone binding globulin)
- MYH8 (myosin heavy chain 8)
- SNORA67 (small nucleolar RNA, H/ACA box 67)
- SENP3 (SUMO specific peptidase 3)
- GEMIN4 (gem nuclear organelle associated protein 4)
- LINC00693 (long independently transcribed non-coding RNA 693)
- NEK10 (NIMA related kinase 10)
- SNORD10 (small nucleolar RNA, C/D box 10)
- SENP3-EIF4A1 (SENP3-EIF4A1 readthrough (NMD candidate))
- SNORA48 (small nucleolar RNA, H/ACA box 48)
- EIF4A1 (eukaryotic translation initiation factor 4A1)
- LOC100130503
- DYNC1LI1 (dynein cytoplasmic 1 light intermediate chain 1)
- TMEM220 (transmembrane protein 220)
- RARB (retinoic acid receptor beta)
- TNFSF13 (TNF superfamily member 13)
- ADPRM (ADP-ribose/CDP-alcohol diphosphatase, manganese dependent)
- SCO1 (synthesis of cytochrome C oxidase 1)
- MAGOH2P (mago homolog 2, pseudogene)
- MYH3 (myosin heavy chain 3)
- MIR128-2 (microRNA 128-2)
- ARPP21 (cAMP regulated phosphoprotein 21)
- ZBTB4 (zinc finger and BTB domain containing 4)
- NKIRAS1 (NFKB inhibitor interacting Ras like 1)
- TNFSF12-TNFSF13 (TNFSF12-TNFSF13 readthrough)
- RPL15 (ribosomal protein L15)
- TNFSF12 (TNF superfamily member 12)
- APRG1 (APRG1 tumor suppressor candidate)
- SLC35G6 (solute carrier family 35 member G6)
- NR1D2 (nuclear receptor subfamily 1 group D member 2)
- GOLGA4 (golgin A4)
- CHRNB1 (cholinergic receptor nicotinic beta 1 subunit)
- LOC100652807
- STT3B (STT3 oligosaccharyltransferase complex catalytic subunit B)
- TLCD3A (TLC domain containing 3A)

Low copy number (518):
SEMA3G, TNNC1, BAP1, CPEB2-DT, CPEB2, PHF7, LINC00696, DUSP7, DNAH1, LINGO2, REXO6P, MOB3B, IFNK, C9orf72, TEK, EQTN, MIR873, MIR876, IFT74, PLAA, LRRC19, CAAP1, LOC100506422, KLF13, UBE2CP4,
LOC283710, ENTREP2, TUSC1, MIR3675, OCA2, RNU1-2, AOC1, CHRFAM7A, ULK4P2, LOC100652840, GOLGA8H, ULK4P3, LINC02249, GOLGA8T, GOLGA8J, CROCC, TTTY23, HERC2P10, LOC100130111, ARHGAP11B, FAN1, NSMCE3, CHRNA7, GABRG3, TAF1C,
LOC100288637, TJP1, SNORD115-41, SNORD115-40, SNORD115-39, SNORD115-23, SNORD115-17, SNORD115-16, SNORD115-33, SNORD115-34, SNORD115-35, SNORD115-30, SNORD115-32, SNORD115-15, SNORD115-19, SNORD115-18, SNORD115-37, SNORD115-38, SNORD115-36, SNORD115-31, SNORD115-14, SNORD115-22, SNORD115-24, SNORD115-21, PWAR4,
SNORD115-25, SNORD115-26, SNORD115-29, SNORD115-28, SNORD115-20, SNORD115-27, SNORD115-11, SNORD115-13, SNORD115-10, SNORD115-12, SNORD115-42, PWRN1, GABRA5, SNORD115-1, SNORD115-2, UBE2MP1, UCP1, ZNF770, TBC1D9, SNORD115-43, SNORD115-44, SNORD115-9, HERC2P2, LOC100505948, MGC34800,
GOLGA8IP, GOLGA8S, HERC2P7, GOLGA8EP, GOLGA6L22, PWAR1, LINC00929, ELMOD2, ADAD2, CASC16, ELAVL2, SNORD115-8, SNORD115-7, IFNA5, AQR, PSAPL1, SNORD115-3, SAMD11, SNRPN, NOC2L, KLHL17, SNORD115-6, MGAT4D, WHAMMP3, SNORD109A,
PWAR6, SNORD64, SNORD108, PWARSN, PWAR5, SNORD107, MIR4801, GOLGA6L2, NIPAL1, NPAP1, MFAP2, PLEKHN1, DCAF4L1, KLHL9, MAGEL2, SNURF, TUBGCP5, GRXCR1, IFNA13, CLGN, MIR548I2, SNORD115-4, SNORD115-5, TTC29, SORCS1,
PABPN1L, TRAPPC2L, SNORD115-47, SNORD115-48, PERM1, SLC30A9, IFNA2, IFNA6, SNORD115-45, SNORD109B, LOC100508631, NDN, MIR4508, MKRN3, GALNS, ZNF469, MIR5189, HES4, ZFPM1, CDH8, HGFAC, GNPDA2, B3GALT6, RTN4R, SDF4,
RNU6-21P, MIR1255B1, TOX3, DOK7, LOC729900, LOC283683, GABRA2, YIPF7, TTLL10, IFNA1, IFNA8, ISG15, ANP32AP1, TNFRSF4, TNFRSF18, UBE2J2, C1QTNF12, TBX1, MIR4510, TTLL10-AS1, MIR429, MIR200B, MIR200A, GUF1, LOC100507480,
COX7B2, MIR548AO, WDR11, DPYSL4, DCUN1D4, LINC00919, LOC100506827, LINC01342, SFRP1, FAM86EP, LINC00896, LOC284865, LOC100507388, RBM46, PLA2G12A, FGA, FGG, RSRP1, MIR1286, BTC, MIR3942, AREG, ZDHHC8, IFNE, LOC388849,
MIR31HG, CASC2, RAB11FIP2, PLRG1, APOOP5, FGB, LRAT, MCUB, KCTD8, RNF223, LOC729159, MIR4719, GABRD, MAP9, GUCY1A1, MIR31, NPY2R, C1orf159, NUDT7, C4orf54, RPS3A, MEGF6, SNORD73A, ZNF511, CALY,
PWRN2, PWWP2B, CASP6, TMEM240, SETP20, SSU72, SCNN1D, TUBGCP2, LINC01239, FAM241A, ATAD3A, PCDH18, MIR378C, MIR551A, MIR4297, INTS11, CPTP, CRYBB2P1, ENO4, LINC00616, ACAP3, PUSL1, UBE3A, LOC100129534, DVL1,
TAS1R3, CCNL2, AURKAIP1, LOC148413, MRPL20, VENTX, LRP5L, SEC24B-AS1, NMU, CLOCK, UTF1, MXRA8, ANKRD65, TMEM278, PDCL2, MMP23B, CDK11B, ADAM8, VWA1, CDT1, MIR4454, MIR202, APRT, GUCY1B1, LOC100289580,
LOC339059, CNTNAP4, ATAD3B, NPY5R, FNDC10, MIB2, NAF1, ATAD3C, SH3BP2, FGFR3, SLC20A2, SEC24B, GABRG1, ASIC5, UGT8, NPY1R, MIR577, LINC02870, VDAC3, C4orf33, LOC340017, SLC7A5, SLBP, PRDM16-DT, KCNIP4-IT1,
ACTRT2, MIR576, SCLT1, TMEM129, TMPRSS11F, SYT14P1, LOC550113, TACC3, TMPRSS11A, TTC34, DKK2, ALB, AFM, AFP, PRDM5, FTLP10, COX18, GABRA4, LOC728040, TTTY17C, TTTY3, DAZ4, BPY2C, CDY1, DAZ3,
GOLGA2P3Y, CSPG4P1Y, TTTY4C, CABS1, PLCH2, TET2, MMEL1, PPA2, HES5, PRXL2B, TUSC7, TMPRSS11D, PANK4, CHRNB3, MIR135A1, SLC26A1, IDUA, LOC115110, TMPRSS11BNL, TTTY13, FGFRL1, GLRX3, C10orf143, ANKRD50, OTOP1,
ANP32CP, TNFRSF14, TMPRSS11GP, TMPRSS11B, ADGRL3, ABHD14B, ADH1C, NPFFR2, CTAGE7P, ABHD14A, THAP1, IL2, ADH6, ADH7, ADH1B, ADH1A, PCNAP1, ABHD14A-ACY1, DMRTA1, RNF170, TACR3, LOC100507053, MIR4469, TECRL, UGT2A3,
MMRN1, MIR2054, SMIM19, MIR4275, ZNF732, ACY1, ADH4, NDST4, C4orf17, ITFG1, LCORL, ZNF718, ANKRD17, ZNF876P, UGT2B10, MTTP, ADAD1, SNCA-AS1, SNCA, ADH5, RPL29, TRMT10A, UGT2B7, MIRLET7B, MIRLET7A3,
MIR4763, RASGEF1B, UGT2B4, CXXC4, MIR3140, ABRAXAS1, MRPS18C, SULT1B1, UGT2B28, SULT1E1, CSN3, FSTL5, MIR548AG1, LOC401134, ODAM, FDCSP, CLEC3A, CSN2, MAPK11, CSN1S1, TLL1, LOC441035, LOC100130417, STPG2, SLC7A11-AS1,
EPHA5, PDHA2, TRAM1L1, UGT2A1, RAP1GDS1, RNU6-34P, DPH6-DT, NISCH, UGT2A2, HTN3, STATH, SPOCK3, IL17REL, LINC00613, PLXNB2, TRMT11, MTAP, SHISA5, RHD, HINT3, TTTY17B, TTTY4B, CDY1B, TTTY3B, GOLGA2P2Y,
BPY2B, HTN1, TREX1, HSP90AA6P, CSN1S2AP, PIM3, EPHA5-AS1, DPH6, ATRIP, PCDH10, CCDC51, TMA7, TP73, MANEA, TCIM, SLC46A3, RNU6-53P, NIPA1, POMP, CHAMP1, MIR1973, PCBP4, LINC00379, CSN1S2BP, MIR20A,
MIR18A, MIR19A, MIR19B1, MIR17HG, MIR17, MIR92A1, LOC100506122, PRR27, SHISA2, LOC388210, MIR1267, LOC100129307, GLYCTK, TEKT4P2, MIR3687-1, MIR3648-1, MYCBP2, PABPC4L
